GO term: flagellated sperm motility
Species: Danio rerio
Database: Gene Ontology annotations
Description: The directed, self-propelled movement of a cilium (aka flagellum) that contributes to the movement of a flagellated sperm.
Identifier: GO:0030317
Synonyms: flagellated sperm movement; sperm flagellum movement; sperm flagellum movement involved in flagellated sperm motility; sperm flagellum movement involved in flagellated sperm movement
Parent terms: is a cilium-dependent cell motility; is a cilium movement involved in cell motility; is a sperm motility
Child terms with annotated genes: sperm flagellum assembly (17)
Aspect: biological process
Evidence codes: IBA biological aspect of ancestor; IEA electronic annotation; IMP mutant phenotype; ISS sequence or structural similarity

Genes annotated directly (6):
- lrrc23 (leucine rich repeat containing 23): involved in, IEA
- trpv1 (transient receptor potential cation channel, subfamily V, member 1): involved in, IMP PMID:32251938
- mettl3 (methyltransferase like 3): acts upstream of or within, IMP PMID:29196300
- cfap107 (cilia and flagella associated protein 107): involved in, IEA
- cfap68 (cilia and flagella associated protein 68): involved in, IEA
- dnaaf11 (dynein axonemal assembly factor 11): acts upstream of or within, ISS

Genes annotated directly: involved in, IBA (9):
dnah1 drc4 drc7 efhb iqub ropn1l spag8 ttc21a ttll3

Further genes annotated to more specific terms (17):
armc2 cep131 cfap157 cfap20 cfap206 cfap43 cfap61 cfap65 dnah12 dnah3 drc9 dzip1 meig1 tpgs1 ttc12 ttll1 yif1b
